# UV-sensitive syndrome 2

Organism: Homo sapiens
Source: GenCC gene-disease validity submissions

Genes (1):
- ERCC8 (ERCC excision repair 8, CSA ubiquitin ligase complex subunit): strong (autosomal recessive, Genomics England PanelApp)

Identifier: MONDO:0013829
